Organism: Mus musculus
Source: TFLink, small-scale evidence

Targets (2):
- Bax (BCL2-associated X protein): inferred by curator [TRRUST]; PMID 17982095, 29087512
- Ppara (peroxisome proliferator activated receptor alpha): inferred by curator [TRRUST]; PMID 29087512, 19877201

Transcription factor: Tnfaip3 (tumor necrosis factor, alpha-induced protein 3)
